Organism: Homo sapiens
Source: DisGeNET, all sources
Class: Disease or Syndrome

Score 0.3 or more (6):
- EIF2B5 (eukaryotic translation initiation factor 2B subunit epsilon)
- EIF2B4 (eukaryotic translation initiation factor 2B subunit delta)
- EIF2B2 (eukaryotic translation initiation factor 2B subunit beta)
- EIF2B1 (eukaryotic translation initiation factor 2B subunit alpha)
- EIF2B3 (eukaryotic translation initiation factor 2B subunit gamma)
- AARS2 (alanyl-tRNA synthetase 2, mitochondrial)

Score below 0.1, mostly text-mined (1):
EIF2S2

Disease: OVARIOLEUKODYSTROPHY
UMLS: C1847967
